Organism: Xenopus tropicalis
Source: Alliance of Genome Resources disease annotations
Evidence codes: IEA electronic annotation

Associated genes (1):
- srrm2 (serine/arginine repetitive matrix 2): implicated via orthology, IEA based on SRRM2 (Hsa)

Disease: autosomal dominant intellectual developmental disorder 72
An autosomal dominant intellectual developmental disorder characterized by developmental delay, predominant speech delay, autistic or attention-deficit/hyperactivity disorder features, overfriendliness, generalized hypotonia, overweight/obesity, and dysmorphic features that has material basis in heterozygous mutation in the SRRM2 gene on chromosome 16p13.
Identifier: DOID:0061045
Synonyms: intellectual developmental disorder, autosomal dominant 72; MRD72
Parent terms: is a autosomal dominant intellectual developmental disorder
